Organism: Drosophila melanogaster
Source: Gene Ontology annotations
Aspect: cellular component
Evidence codes: IPI physical interaction; ISS sequence or structural similarity

Genes annotated directly (4):
- Ask1: part of, ISS
- gnu (giant nuclei): part of, IPI with plu, gnu PMID:28555567
- plu (plutonium): part of, IPI with png, gnu PMID:28555567
- png (pan gu): part of, IPI with png, plu PMID:28555567

Further genes annotated to more specific terms (87):
- Cdk2
- CG8252 (uncharacterized protein)
- SteXh:CG42398 (SteXh:CG42398)
- CycK (Cyclin K)
- Atg17 (Autophagy-related 17)
- Cdk9
- Pka-C3
- wit (wishful thinking)
- Tfb1 (Transcription factor B1)
- Pka-C2
- CycC (Cyclin C)
- Atg1 (Autophagy-related 1)
- CycH (Cyclin H)
- Ste:CG33240 (Ste:CG33240)
- SNF4Agamma
- Cdk12
- Ste:CG33238 (Ste:CG33238)
- CycA (Cyclin A)
- Ste:CG33247 (Ste:CG33247)
- tkv (thickveins)
- Pka-R2
- CycE (Cyclin E)
- CG12069 (uncharacterized protein)
- mrn (marionette)
- skd (skuld)
- CG32075 (uncharacterized protein)
- Ste:CG33236 (Ste:CG33236)
- CycT (Cyclin T)
- CycB3 (Cyclin B3)
- Atg13 (Autophagy-related 13)
- PhKgamma
- Cdk5alpha (Cdk5 activator-like protein)
- Ste:CG33245 (Ste:CG33245)
- Stlk
- Cks30A
- CG8475 (uncharacterized protein)
- Lkb1
- Ssl (Suppressor of Stellate-like)
- put (punt)
- Ste:CG33239 (Ste:CG33239)
- AMPKalpha
- CycG (Cyclin G)
- Ste:CG33242 (Ste:CG33242)
- CkIIbeta2
- chif (chiffon)
- babo (baboon)
- Pka-C1
- Ssl1 (Suppressor of stem-loop mutation)
- Ste:CG33237 (Ste:CG33237)
- Pk34A
- CycB (Cyclin B)
- CG40635 (uncharacterized protein)
- CG7766 (uncharacterized protein)
- Ste:CG33246 (Ste:CG33246)
- CG40191 (uncharacterized protein)
- hay (haywire)
- CycD (Cyclin D)
- Tfb4 (Transcription factor B4)
- Cdk1
- Cdk5
- par-6 (par-6)
- Eip63E (Ecdysone-induced protein 63E)
- Cdc7
- alc (alicorn)
- Cdk7
- Cks85A
- Mat1 (Menage a trois 1)
- aPKC
- CG5790 (uncharacterized protein)
- Xpd (Xeroderma pigmentosum D)
- Pka-R1
- baz (bazooka)
- CkIIbeta
- Ste12DOR (Stellate 12D orphon)
- CycJ (Cyclin J)
- Mo25 (Mo25)
- Cdk8
- IKKbeta
- Cdk4
- Tfb5 (Transcription factor B5)
- Ste:CG33241 (Ste:CG33241)
- kto (kohtalo)
- InR (Insulin-like receptor)
- Ste:CG33244 (Ste:CG33244)
- Ste:CG33243 (Ste:CG33243)
- Atg101 (Autophagy-related 101)
- CkIIalpha

GO term: protein kinase complex
A protein complex which is capable of protein kinase activity.
Identifier: GO:1902911
Parent terms: is a transferase complex, transferring phosphorus-containing groups
Child terms with annotated genes: insulin receptor complex (1); nucleotide-activated protein kinase complex (4); Las1 complex (1); serine/threonine protein kinase complex (84)
